microRNA set: catecholamine metabolic process
Species: Mus musculus
Database: miEAA, miRPathDB GO Biological process mature

microRNAs (1):
mmu-miR-3062-5p
